Organism: Candida tropicalis MYA-3404
Source: Gene Ontology annotations
Aspect: molecular function
Evidence codes: IEA electronic annotation

Genes annotated directly: enables, IEA (6):
APE2, CTRG_00986, DAP2, IMP1, IMP2, STE13

Further genes annotated to more specific terms (17):
- CPY1 (carboxypeptidase C)
- CTRG_00157 (uncharacterized protein)
- CTRG_00161 (uncharacterized protein)
- CTRG_00505
- CTRG_01009
- CTRG_01010 (uncharacterized protein)
- CTRG_02385 (rhomboid protease)
- CTRG_02620 (uncharacterized protein)
- CTRG_04018 (putative rhomboid protease)
- CTRG_04891
- CTRG_05182 (proteinase B)
- KEX2 (kexin)
- NMA111 (Nma111p)
- PIM1 (ATP-dependent Lon protease)
- PRB1 (Prb1p)
- PRC3 (carboxypeptidase C)
- RBD1 (Rbd1p)

GO term: serine-type peptidase activity
Catalysis of the hydrolysis of peptide bonds in a polypeptide chain by a catalytic mechanism that involves a catalytic triad consisting of a serine nucleophile that is activated by a proton relay involving an acidic residue (e.g. aspartate or glutamate) and a basic residue (usually histidine).
Identifier: GO:0008236
Parent terms: is a peptidase activity; is a serine hydrolase activity
Child terms with annotated genes: serine-type endopeptidase activity (14); serine-type exopeptidase activity (4)
